Organism: Mus musculus (genes given as human orthologs)
Source: Harmonizome dataset Allen Brain Atlas Adult Mouse Brain Tissue Gene Expression Profiles
Set type: tissue
Association: gene-tissue associations by differential expression of gene across tissues
Measurement: gene expression by in situ hybridization

High expression (699):
RGS9BP PTCHD3 SLC40A1 CCNA2 S100A6 ZBTB14 OR51A7 APOBEC4 IL36R PLCD3 IL36A ZC3H12D TMED1 ZNF667 SRSF7 DENND6A A1BG PCNA RPS6KA2 ZNF655 PHC3 TIFA PIERCE2 COP1 NT5C1B
SH3GL3 MYO1A WDCP MSRB3 EXOSC6 AUNIP MAGOHB FGFRL1 SEMA4D TIAL1 SELENBP1 FGF6 TXNDC2 PEX7 ITPRIP FREY1 TEX56P TFAP2E GTSF1L PHKA1 SEM1 DCHS1 ALDH1B1 ANKRD45 PHC1
GUCY2D RNPEP NUP205 TBXA2R MB OR51F2 RRM2 TCF3 TSPO POLR3B SLC43A3 FANCL ECEL1 WNT16 RXFP2 VAMP2 CXCR4 ZSCAN20 PTAFR EED SPG21 BRME1 NR2E1 TP73 CASP6
MTM1 KLHL7 WFDC9 CAPN6 MAP2K3 LENG9 CD300LG GLT6D1 HEATR3 OSCP1 FOXS1 PDGFRA FMO5 RMDN1 CPSF4 IFT74 NLRC5 SACK1B CA1 PLA2G3 ALOX15 LONRF3 LMLN DSCAM BICDL2
BTG4 CFAP126 DCX OR5I1 DOCK10 GPC3 DLX6 SEC61A2 SF3B1 NPY2R DOCK2 INTS14 POLL DZIP1L BUB1B DBR1 TRIM55 ASB7 TAF1A HAP1 PCDHA9 PROM1 SNX31 RBM12 CCDC6
MST1 CCL17 CTC1 NEO1 ARMC12 ZNF280C PALS2 PCDH8 CD209 TRPC4 GPR22 MED16 TRIM59 CATSPER3 NCAPG2 C1QA CENPH MMP12 ZNF394 AGER CYP17A1 TAL2 GART CHUK PCDH11X
U2SURP IFT140 ZSWIM5 GOLGA7 TENT2 BCAP29 JMY SERPINB9 IL1B TEDC1 RGS20 GAL3ST2 GRM7 SOX2 E2F5 TRIQK SPATA19 DICER1 RBBP9 GPR17 XPO1 C1orf52 AOPEP GNAI2 RGS2
NEDD9 HEXB CPNE3 C1QC S1PR3 HERC6 CD79B KLHL21 GPBP1L1 KDM5A RBM27 RING1 PDYN LOC728392 HOXA10 SYT6 ADH5 SESN3 ZBTB20 RXFP3 LHFPL4 SCN5A FCN1 CSMD3 SPN
CRH TJAP1 ZNF502 ZNF250 CACNA2D3 THBS3 BLCAP LRRC10 MEST CSPG4 PKHD1 LHX6 TCF21 GDPD3 SOCS3 FOXM1 OC90 ANTXR1 ANKRD27 HMGB4 PENK CEP170 FAM221B LOC100506944 SPINDOC
MRM2 AKAP8L ARHGAP23 MED28 P2RY2 NFATC3 XPR1 POU3F2 EVPL CPSF4L CES3 DYNC2LI1 ZNF287 CPT1B LRTM1 CCND2 SLC67A2 EBNA1BP2 PRF1 PRDM1 PHF13 CADM1 C4orf46 MORN1 DRD1
SLC32A1 HTR7 XRRA1 PNOC GNB4 TMEFF2 FBXO47 GAD2 KLHL5 NTS LMOD3 KLHL29 CIB4 PCCA CASD1 NUS1 SRSF11 RIC8B TOX4 CCNB3 BPI TMEM86A C4orf33 GABRG1 MBD3L1
KCNJ2 SGCD C6orf118 USP39 CRABP1 GRHPR CAPN7 TMPRSS3 STK26 TMPRSS7 PEX12 TAC3 PUS7 CRHR2 LPCAT1 NPEPL1 TMTC2 MARCHF7 MTHFD2L FAM114A2 SBF2 PDE11A COL6A1 ASCL1 CDK4
SRSF1 CDC14A SOFU1 SLC12A1 TAS2R41 FAM110A HSPE1 PNMA2 PGRMC1 MSL3 MDH1B ERGIC2 SLC28A3 AR PTBP3 CD53 GPR83 HNRNPH3 SHC2 AKR1C3 UQCC2 EEF1D MINDY4 GRID1 JAK1
TBL3 SNX8 ASIC3 CA13 GNAL PDS5B UGGT2 CNTNAP2 WSB1 ALK IFI44L ERCC3 TOMM70 CEMIP2 IRF8 ZMYM6 ZMYM3 DOCK6 PCDHA4 SYT10 CHMP1B WDR11 CDH4 GRK5 ZNF189
GAN MSLN ZNRF4 CKAP2 SLA2 TICAM1 MAP3K1 FAM120C PRSS37 TEX22 UPK3BL1 SLC5A8 C5AR2 CWH43 NUP160 CLCF1 TMEM131L PPAN ADAMTS18 ZNF799 UNC93A C1GALT1C1 PPP1R2 LRRC20 GNA14
LYPD3 USP11 SLC30A5 ABCC6 SLC1A7 HSF2BP CDC42EP3 C11orf96 ZDBF2 LOC646862 DMRTA1 CD163 NENF POLD1 CDC50B PEG10 TXNDC16 EEIG1 BANF2 LGALS12 DXO POU3F4 CEACAM20 GPR149 PNISR
GPR20 USHBP1 ZFYVE21 DNAJC13 IQCE TBXT UQCC6 DBN1 SIM2 ZFP92 CNTROB MOXD1 ZNF205 NASP TNFSF18 ARHGAP27 SIGIRR RNASET2 PRIM1 NKAPD1 PDE1C KCNK4 POLQ SLC25A29 HES5
NETO1 C16orf46 LRRC15 LY6H TIA1 HACL1 ADAM17 SLC45A2 KCNH6 SYT1 USP50 GTF2H3 ZNF726 WFS1 GPR6 CCDC125 ARHGAP4 CARTPT GPRASP3 CEBPA EBF2 EPHX2 DNTTIP2 ZFP82 PCDHGA10
SLC23A3 RBM12B CHSY3 KIDINS220 NOXA1 PLA2G4F TRAIP TOP2A RPS6KA4 LAMA3 GP1BB GGA1 P3H3 PPP2R3A REG4 NUDT7 TIMM29 PCED1B EZR APOA1 FCAMR ZNF839 UNC79 CYP2C9 NDOR1
SLC17A9 GABRG3 ERBB4 ADORA2A TEX47 TP53BP1 SPRED3 CHKA SOX4 HSBP1 STK11 UGT2B17 GPR19 PALM3 IGF1 CDKL3 CRISP2 SMYD1 NRP1 TACR1 FUT2 C5orf34 BCL11B CHRNA2 SPIDR
SERTAD4 RINL PSEN2 ZMYM5 ARHGAP28 FAM111A MCCC2 RO60 CALHM4 PIGS NRP2 ADCK5 EPM2AIP1 PYY SNCAIP UCN3 PAPSS2 SUN5 RAD54B ZBTB34 DNAAF9 SERPINB2 ANKRD1 PLEKHG2 KCNA5
BAZ1A TAS2R4 HNRNPH1 PDE10A AGBL5 CHST3 GTF3A NT5DC1 DSC2 PLAC8L1 MRGPRD FAM53A ZNF689 METTL2A CHRNA10 AQP2 AGR2 GUCY2C MID2 NADSYN1 SLC17A8 SRD5A2 UPF3A PKHD1L1 CEP68
FGFBP1 GPR101 PHF2 ZNF488 SOX11 YLPM1 MOB1A UBALD1 TMEM215 RNASEL RFTN1 PIANP CHMP6 UBAP2 ITGB1BP1 TPO SOX8 RPS2 CNTLN VEZF1 OCRL TTC12 ROBO1 TMOD3 PABPN1
ADGRG1 RFC5 KIF20A FUBP1 CYP4A22 GPR88 TRO BCCIP C8orf74 PRLHR SYTL5 RGS9 CDC42EP2 CLK1 XPC BEX4 WDHD1 TBX6 LYPD1 FAM185A TBC1D16 NSG2 DMRT1 MAN1A1 GP9
PRPF38A PRC1 DCLK2 DRC1 RPS6KA5 CENPP CD36 USP37 CDC6 DRD3 GPANK1 COQ8B TLR8 IGSF6 PSAPL1 COMMD2 CIRBP EMC8 GAD1 STK10 NKG7 ADISSP ZBTB7B ZC3H6 LARP4
PBX3 GALR2 SLC22A24 ADCY5 FBXL18 ZSWIM6 TSC2 HMGXB3 HDGFL3 LUC7L3 SERPINA9 OTOF SLC15A4 PABPC4L PTPN5 EEF1B2 CNIH4 CRELD1 SLC26A5 CDC27 ERLIN1 RAD51B ZFP64 RPAP1 PCDHA11
C14orf180 RTL1 ZNF25 MGAM NAA16 INSYN2A VN1R4 AP4M1 TROAP RSPH4A PAXX PTBP1 MYT1L DMAC1 SYS1 PTPRZ1 GRIK1 P2RY12 AGBL3 DLL1 CNPY4 GALNT2 TMEM240 AKAP1 BRD1
SORCS3 SGSM1 ZAN SPZ1 RBM28 SPOCK3 AVIL GPRIN3 FYB2 SHKBP1 POU2F3 RRP1B TBC1D10C NRIP2 ZNF778 CAPS2 BMP4 HS2ST1 CFDP1 SPMIP10 ZNF773 ADAMTS5 GPR50 PCMTD2

Low expression (600):
ZFP69, RTN4RL2, OTC, MED22, NAA20, FRMPD1, MANBA, BCHE, PDE6C, GRAP2, TERB2, TMEM221, C2orf76, GPAT2, MYADM, SLC30A3, PRSS38, TERB1, VNN1, TPH1, TAS1R2, SH3TC1, OSGEPL1, TMEM60, MRPL11,
KLF11, NINL, SMYD4, GPR119, ADAM2, ZG16, HMCN1, WASHC5, GLRX2, AMDHD1, PTGIS, STAP2, OR13D1, TDRD9, SLAMF9, LMAN2, EML4, GTPBP3, ZNF691, ASAH2, KCNE2, SIAH3, TMEM217, RNF185, ARHGEF28,
CRISP1, TMEM9B, ALG1, MORN5, EPG5, YTHDF1, STARD13, OR4D6, HSPB6, PSMD2, COX10, GAL3ST4, RHOH, PIN1, ENDOV, ARSA, NUAK2, C1orf56, COQ6, RIPOR3, C1R, ACADVL, ZNF638, SNAP23, BRSK2,
MINPP1, GALE, TELO2, YAE1, NOL10, GLE1, SELENOV, C8B, RAB2B, TADA1, DNASE1L1, USP51, KRTAP15-1, DDX4, ACSS3, ADAT2, TCIM, NUFIP2, UMOD, TMIGD1, KDM8, NOP10, KIF13B, LRRCC1, ANTXR2,
NUDT5, ZRANB3, TBC1D12, BMP15, FGF5, MAFG, SEC23A, TEX261, TMEM184C, MYOM2, CHMP2B, FOXI1, ZSCAN30, IDI1, FANCG, KIAA0825, RUSC2, ADAMTSL4, APBA1, HOXD12, C5AR1, RIPPLY2, COQ10A, PADI1, VEGFD,
GNA13, UBE2F, CPEB1, TADA2A, SCN1B, DAB2IP, TRAM2, BCDIN3D, GNPTAB, ABHD16B, LRRIQ3, NMNAT1, CD96, IQUB, UBXN1, H2BC7, SLC20A1, CXCR2, FAM171A2, NUFIP1, GJA8, DRG2, CISD1, ARHGAP15, TANC1,
SLU7, TG, KLHL27, COQ9, SLC25A20, PKLR, ABHD6, PIGX, NUP54, DDX56, SLC9A4, ERBB2, B3GNT4, LOC102723903, GPR18, GDF11, CRACR2B, RAB11A, NLRP12, VPS18, SLC4A5, CHPF, CARD9, RHOC, TEDC2,
CCDC8, URB2, MRRF, ICAM4, WWP1, TGFBRAP1, STK39, KPNA1, ITIH4, MAPK13, KLHL42, LSMEM1, EMILIN2, MFSD6, KLC2, ELP4, PRKAA2, CKMT2, RBFA, MINDY3, GAB3, DUOXA2, CWF19L2, SPATA2, ENO1,
GALK2, CLEC4F, TRAF3IP3, LIFR, AGXT2, OOSP2, EIF2B4, CSNK1G3, VMP1, ELOVL2, TSEN2, PARP14, PHPT1, ZNF567, CSNK2B, CXXC5, UBQLN3, CCDC186, GPC6, GINS4, PIP5K1C, MREG, SNAP91, MBD1, RB1CC1,
B3GALT4, NFKBIB, PCDHB16, TRIM25, PFN1, IRF9, GPN2, CCNG1, CIITA, APLNR, RARA, FBXL15, PLA2G2E, SLCO4A1, ABCF1, DRAM1, SCUBE3, SLC35C1, SLC25A5, SIGLEC9, CCDC13, BRD9, COX6B1, UTP14A, PELI2,
ARMCX3, CASP14, ASGR1, GLMP, MTF1, MAD2L1BP, C11orf97, FAM178B, TMEM82, MAP2K2, PDHX, IP6K3, NOP53, OR8D4, ST3GAL3, CEP43, JAGN1, IKBKB, RIMS1, CD70, IPO11, SCEL, ATP9B, REG1A, HDHD3,
SMG6, CLTRN, ZNF175, GLB1, TCF23, PPM1B, SLC22A16, SPATA4, ABCB6, RBBP4, NCF1, FZD9, BCL2L12, SULT6B1, FBXO40, RAB11FIP5, MRPS24, SH3GL2, CDC42BPG, SHOX2, CAD, PAFAH2, TMT1B, TIGD5, GXYLT2,
CD19, BCL2L11, FHIP1A, HSD17B14, CFAP119, SLC25A46, TNK1, ITGA7, TSEN54, GAS1, SNTA1, AP1M1, ANAPC13, GLRX3, DMRTC2, PPARG, PGS1, DENND1C, CHCT1, CASTOR1, WARS1, CPN2, EHMT2, IL11RA, TMEM71,
MZB1, ZNF780B, OTOP2, MOSPD1, RNASEH1, MRPL47, SYTL3, MPZ, PLAAT3, FAAP24, ZNF672, POLR1C, GSTM4, FEZF2, SNPH, CSTF1, C18orf54, SAA1, STK35, CPXCR1, CCDC126, BFAR, FMR1, PDGFA, GBF1,
SPAM1, AARD, HSPB7, NR1H2, CARMIL2, SPATA20, FAM234A, GRSF1, METTL13, MYF5, STAT1, ZC3H8, TMEM208, STK3, NAA60, PLIN5, DAPK3, OR6A2, DOCK3, ASF1A, SCFD2, LOC100129361, MCEMP1, ZNF471, LCP2,
TOMM40L, JHY, CDK16, CNTD1, MELTF, FUNDC1, OLFM1, SUCNR1, PDZK1IP1, KCTD14, ADPRHL1, CD164L2, TMTC3, NRN1, MEPE, SNX12, TP53INP2, RENBP, PRDM15, SLC39A4, SLC27A5, SYNC, REEP6, FBLN7, MEOX1,
NKPD1, PLD1, GALNT9, FOXO4, AKT1S1, ANXA1, OLIG3, EIF5B, RAB43, ABCA5, PUS10, DNAAF2, THG1L, TUBB1, ERGIC1, AOC3, POLR3K, WDR25, RTN4R, ALDH7A1, ZNF438, ANKMY1, STON2, YOD1, SYTL2,
SYNCRIP, MARCHF2, PLPPR1, TRIM29, PTK7, LSR, PPM1L, INHBC, MS4A5, IRGM, SLC43A1, USP18, PSMB10, NR1I3, EIF1AY, WIZ, PRXL2C, RPP25, NLRP10, TAPT1, HSD17B7, FSTL3, TXNDC15, PMM1, TSC22D2,
TMEM165, NEK3, MTCH2, CLEC12B, YEATS4, RNF41, PRDX4, MLXIPL, SLC2A6, GLS2, PSMB3, TTBK1, CHST6, PSKH1, TM4SF4, CIAPIN1, DMGDH, SLC30A8, TBC1D2B, SELENOT, PSD4, BBOF1, RASL11B, ZFAND4, DENND3,
FMO4, RBMX, EPHB4, PRPF8, FMC1, CCR1, AIFM1, NTNG2, TTLL7, KLC4, NAALADL2, IGFBP6, SPIRE1, KRT73, TMPRSS6, UBA3, NFIB, GCM1, EFR3B, DVL3, KCNJ3, LRRC57, MIDEAS, FLVCR1, NSMCE4A,
FNTB, MRPL18, CBX8, ATP5MC3, ZC3HAV1L, ZNF8, MGST3, DDX1, GUCY1A2, PGBD1, KRT27, ATL3, CABP2, CASP8AP2, SULT1B1, KRT8, TSLIG1, CDKN2AIP, NECAB3, CDS1, TMEM52B, VPS13A, CCDC127, SPRY1, SNF8,
ATP6V1G1, PTCD3, CRLF1, ARL11, ZNF358, SACK1H, VGLL4, NFIC, FARSA, RNF115, CYREN, C1GALT1, CAMK2G, ARL1, OLFML2B, APBB2, CHRNA5, PDZRN3, TAF13, PRELID3B, CYB5R1, PI4K2B, C12orf42, SH3BGRL2, CMTM3,
KCNN4, IL24, NKIRAS1, ZNF354A, NAPG, IGFN1, UBAP1, AGTPBP1, HEMK1, ATP6V0D2, GLI2, MEDAG, DQX1, CLN3, B3GALNT2, DCAF4, ITGB6, TRIM14, LTB, SCGB1A1, PDIA5, ASB12, PAM16, BDKRB1, DRAM2,
SLC38A12, DPYD, NDUFA3, RIBC1, TAT, SNCB, THAP1, UBASH3A, RECQL4, NFKBIE, CTTN, NDUFB6, WDFY2, MRPL49, PCDHA12, DARS1, NCBP3, SPOPL, SMIM1, EIF2B3, ST8SIA5, ARL8B, RTP2, SLC35F6, TM6SF1

Gene list: Bed nuclei of the stria terminalis, anterior division, anteromedial area
